Set: NCI-H520
Species: Homo sapiens
Database: Harmonizome dataset COSMIC Cell Line Gene Mutation Profiles
Set type: cell line
Association: gene-cell line associations by mutation of gene in cell line
Measurement: gene mutation by data aggregation

Genes (445):
ABCA5, ABCA7, ABCC5, ABHD2, ABHD8, ACAD11, ACAP1, ACAT2, ACSBG2, ACVR1B, ADAM11, ADAM2, ADAMTS12, ADAMTSL2, ADCY7, ADCY8, ADGRB1, ADGRF3, ADRA1B, AFAP1, AFF3, AFF4, AFTPH, AGK, AKAP9,
AKR1D1, AMHR2, ANKS3, ARHGAP28, ARMC5, ASTN2, ATG4A, ATM, ATP1A4, ATP2C2, AUTS2, BDH2, BDP1, BIRC6, BLK, BLTP1, BMP2K, BPNT2, BRD4, CA5B, CABS1, CACNA1C, CALN1, CAND1, CAPN11,
CARD11, CARMIL2, CCNYL2, CD1C, CD2AP, CD5, CDADC1, CDC16, CDH10, CDH11, CDKAL1, CDKN2A, CEP152, CEP55, CFAP44, CFHR3, CHD7, CHD9, CHST3, CLDN17, CLEC1A, CLEC5A, CLUH, CMKLR1, CMYA5,
CNRIP1, CNTNAP2, CNTNAP4, CNTNAP5, COL12A1, COL9A2, CPNE4, CREBBP, CRISPLD1, CSMD3, CSNK1A1, CTAGE1, CTNND2, CUL3, CXCL16, CYP2A13, CYP2F1, CYP4F8, CYP4Z1, DARS1, DAZAP1, DAZL, DCAF4L2, DCC, DDR2,
DDX60L, DENND1C, DNA2, DNAH3, DNAH6, DNAH8, DNASE2B, DPH2, DPM3, DPP6, DPYS, DQX1, DSG1, DSP, DTHD1, EDEM3, EEF2KMT, EFL1, EFR3A, EGFR, EIF2B2, EIF4G2, EMB, ENO3, ENOX1,
EP400, EPHA3, ERV3-1, ESRP1, EVI5L, F2, FAF1, FAM111B, FAM135B, FAM13A, FANCD2, FBXO31, FBXW4, FCAMR, FCGBP, FCSK, FDPS, FILIP1L, FLNC, FMO6P, FN1, FOCAD, FOLH1, FOSL2, FOXG1,
FRZB, FSIP2, GABRR3, GALNT15, GGA3, GIMAP6, GIMAP8, GK5, GLDC, GNPTAB, GPATCH1, GREB1, GRIN2B, GUCY2D, H2BC13, H3-7, HABP2, HAT1, HCN1, HDC, HELT, HEPHL1, HHATL, HIBADH, HLA-C,
HOXD12, HSH2D, HSP90AA1, HSPG2, HTR1B, HTR2C, HYDIN, IDO2, IGSF3, INVS, IPO11, IQGAP2, IQGAP3, IRAK2, IRAK3, IRS1, ITGB1BP1, ITGB3, ITLN2, KATNAL1, KBTBD6, KDM8, KEL, KIAA1671, KIF5A,
KIR3DL3, KMT2C, KMT2D, KRABD3, KRT23, KRT3, L3MBTL3, LAMC1, LARS1, LCE2B, LHCGR, LILRA2, LILRB2, LIN37, LINGO2, LPXN, LRP1B, LRRIQ1, LRRN3, LZTS2, MAMLD1, MAN1A1, MBD5, MDFIC, MDM4,
METTL2A, MFAP5, MFN1, MIA3, MKS1, MND1, MOCS1, MPZL3, MRPL38, MRPL44, MRPS35, MUC17, MUC4, MYH15, MYH8, MYLIP, MYO3A, NCAM1, NCOR1, NCOR2, NEU2, NID2, NLRP4, NOBOX, NOL8,
NOLC1, NOP14, NOS3, NPEPPS, NRG3, NSA2, NSUN7, NT5C1B, NTM, NUP160, OR10H3, OR10S1, OR10V1, OR14K1, OR1S2, OR2L3, OR2T2, OR2T4, OR4A47, OR4C6, OR5C1, OR5D16, OR8H3, OSBPL3, P2RY11,
PAK6, PARP12, PARP15, PCBP4, PCDH12, PCDH17, PCDHGC3, PCF11, PDXDC2P-NPIPB14P, PEG3, PHEX, PI4KA, PIK3C2B, PKD1L1, PKD1L2, PKMYT1, PKN1, PLCXD3, PLOD1, PLS1, PLXND1, PMS2, PMVK, POLE, POLR3A,
PPAN-P2RY11, PRAME, PRG2, PRKCG, PRMT8, PRODH, PRR23C, PRSS38, PRUNE2, PRX, PSG5, PSMG1, PTCH2, PTPA, PZP, RANBP2, RANBP6, RASSF2, RBBP4, RBKS, RECQL4, REV1, RFPL1, RHOT1, RHPN2,
RIMS2, RNF125, ROCK2, RPAP1, RPAP2, RPGRIP1, RPS6KB2, RTN3, RTTN, RUFY3, RYR2, S100A7P3, SACK1H, SAMD9L, SAMHD1, SASH1, SCUBE1, SERPINB8, SH3BP5, SHD, SHKBP1, SIDT2, SIPA1L1, SLC22A14, SLC2A12,
SLC34A2, SLC35B3, SLC45A4, SLC7A9, SLFN12L, SLITRK2, SNX3, SOSTDC1, SPAG11A, SPAM1, SPMAP2, SPPL2A, SPTA1, SRRM2, SRSF12, SSU72, ST3GAL1, STAT4, SVIL, SVOPL, SYNE1, SYNE2, TACC2, TAF9B, TAP2,
TAS1R2, TBC1D1, TBC1D15, TEK, TEX2, TIE1, TJP1, TMEM132B, TMEM200C, TNXB, TP53, TP73, TPM4, TPTE, TRIM42, TRIM64B, TRIML2, TRIOBP, TRPC6, TRPM4, TRPM5, TRPV5, TSPAN8, TTC21B, TUBG1,
TXK, TYK2, UBAP2, UBR1, UGGT2, UGT2B15, UGT2B17, UMOD, UNC80, UPF1, UPF2, USH2A, VAV1, VCAN, VEGFC, VPS13B, VWA5B2, WDR74, WDR87, WNK1, WNT5B, WWOX, XRCC1, XRRA1, ZC3H12A,
ZC3H7A, ZIM2, ZKSCAN8, ZMYM6, ZNF132, ZNF180, ZNF239, ZNF24, ZNF285, ZNF44, ZNF449, ZNF518A, ZNF560, ZNF587, ZNF611, ZNF658, ZNF711, ZNF729, ZNF841, ZSCAN12
